GOMF_HISTONE_H3K36ME3_READER_ACTIVITY
Mus musculus, MSigDB 2026.2.Mm, GO molecular function

histone H3K36me3 reader activity

Exact source: GO:0140003

Members (8):
- Phf19 (PHD finger protein 19)
- Phf1 (PHD finger protein 1)
- Pwwp2a (PWWP domain containing 2A)
- Mtf2 (metal response element binding transcription factor 2)
- Sgf29 (SAGA complex associated factor 29)
- Zcwpw1 (zinc finger, CW type with PWWP domain 1)
- Msh6 (mutS homolog 6)
- Zmynd11 (zinc finger, MYND domain containing 11)
